# N-acetyllactosaminide 3-alpha-galactosyltransferase activity

Organism: Rattus norvegicus
Source: Gene Ontology annotations
Aspect: molecular function
Evidence codes: IDA direct assay; IEA electronic annotation; ISO sequence orthology; ISS sequence or structural similarity

Catalysis of the reaction: beta-D-galactosyl-(1,4)-beta-N-acetyl-D-glucosaminyl-R + UDP-galactose = alpha-D-galactosyl-(1,3)-beta-D-galactosyl-(1,4)-beta-N-acetyl-D-glucosaminyl-R + UDP.

Genes annotated directly (3):
- A3galt2 (alpha 1,3-galactosyltransferase 2): enables, IDA PMID:10854427; IEA; ISO
- Ggta1 (glycoprotein alpha-galactosyltransferase 1): enables, IEA; ISS
- Glt6d3 (glycosyltransferase 6 domain containing 3): enables, IEA; ISS

Identifier: GO:0047276
Synonyms: beta-galactosyl-N-acetylglucosaminylglycopeptide alpha-1,3-galactosyltransferase activity; N-acetyllactosaminide alpha-1,3-galactosyltransferase activity
Parent terms: is a UDP-galactosyltransferase activity
